Ebf1 (early B cell factor 1)
Mus musculus, DoRothEA

Confidence scale: A (highest, curated) to E (lowest, predicted from motifs or co-expression)

Confidence C, positive mode of regulation (75):
Lpp Fchsd2 Il16 Utrn Flnb Rftn1 Nav2 Prex1 Bcl2 Iqsec1 Lrch1 Eepd1 Stard13 Clmn Ppfibp2 Insr Rgs6 St3gal5 Fyn Themis2 Rin3 Smad7 Sptbn1 Tnfrsf8 Pakap
Brf1 Wnt5b Ackr3 Coro2b Cdh23 Rasa3 Fli1 Tcf4 Ehd1 Ptprs Pacsin2 Rbm20 Slc8a1 Pip4k2a Spock1 Itpr1 Ccdc33 Pkig Tacc1 Arhgef2 Ank1 Pld1 Elmo1 Dennd2b Arid5b
Arhgef17 Ncald Tbc1d2b Nol4l Dpysl2 Pmepa1 Prkag2 Ankrd44 Sema4b Eeig1 Prkcd Cux1 Rbm47 Ust Ralgds Cmip Tcf3 Adap1 Dennd3 Ksr1 Inpp4a Plcl2 Lamc1 Pag1 Grk5
